Xenorhabdus bovienii SS-2004: curated Gene Ontology annotations
Source: UniProt-GOA
Evidence codes: ISS sequence or structural similarity

periplasmic space (cellular component, GO:0042597)
- aphA (Class B acid phosphatase): located in, ISS
